# ARHGDIB

Organism: Homo sapiens
Source: miEAA, miRTarBase mature

microRNAs (1):
- hsa-miR-34a-5p
